Organism: Danio rerio
Source: Alliance of Genome Resources curated wild-type expression
Aspect: zebrafish anatomy

Genes expressed here (5):
- bmp4 (bone morphogenetic protein 4): (Adult, RNA in situ) PMID:23077655
- hcn4 (hyperpolarization activated cyclic nucleotide gated potassium channel 4): (Adult, RNA in situ) PMID:23077655
- isl1a (ISL LIM homeobox 1a): (Adult, RNA in situ) PMID:23077655
- myl7 (myosin, light chain 7, regulatory): (Adult, RNA in situ) PMID:23077655
- tbx2b (T-box transcription factor 2b): (Adult, RNA in situ) PMID:23077655

Structure: sinoatrial valve
Heart valve that forms between the atrium and the sinus venosus.
Identifier: ZFA:0000680
Synonyms: sinoatrial valves
Parent terms: is a heart valve; part of sinus venosus; part of atrium
